# JNK cascade

Organism: Danio rerio
Source: ZFIN single-gene phenotypes, by affected structure or process
Aspect: biological process

A MAPK cascade containing at least the JNK (MAPK8) MAP kinase. It starts with the activation of JUN3K (a MAPK3K), which activates JNKK a MAP2K), which in turn activates JNK. The cascade can also contain an additional tier: the upstream MAP4K. The kinases in each tier phosphorylate and activate the kinases in the downstream tier. The JNK cascade is activated by stress signals, as well as by G protein-coupled receptors, growth factors, and cytokines, and results in cellular responses such as cell proliferation, cell differentiation, apoptosis and inflammation.

Genes whose perturbation gives this phenotype (3):
- csrp1a (cysteine and glycine rich protein 1a): (disrupted) WT + MO1-csrp1a + MO2-csrp1a ZDB-PUB-070629-32
- pigp (phosphatidylinositol glycan anchor biosynthesis, class P): (decreased process quality) WT + MO1-pigp ZDB-PUB-150114-1; (decreased process quality) WT + MO3-pigp ZDB-PUB-150114-1
- tgfb1b (transforming growth factor, beta 1b): (decreased occurrence) tgfb1b<zf2126/zf2126> ZDB-PUB-170624-8

Identifier: GO:0007254
Synonyms: c-Jun N-terminal kinase cascade; MAPK8 cascade
Parent terms: is a MAPK cascade
